Organism: Rattus norvegicus
Source: Gene Ontology annotations
Aspect: biological process
Evidence codes: IEA electronic annotation; IEP expression pattern; ISO sequence orthology

Genes annotated directly (5):
- Gli3 (GLI family zinc finger 3): acts upstream of or within, ISO
- Msx2 (msh homeobox 2): acts upstream of or within, ISO
- Tgfb1 (transforming growth factor, beta 1): involved in, IEP PMID:12416537; IEA
- Tgfb2 (transforming growth factor, beta 2): involved in, IEP PMID:12416537; IEA
- Tgfb3 (transforming growth factor, beta 3): involved in, IEP PMID:12416537; IEA

GO term: frontal suture morphogenesis
The process in which the frontal suture is generated and organized.
Identifier: GO:0060364
Synonyms: interfrontal suture morphogenesis
Parent terms: is a cranial suture morphogenesis
